microRNA set: pulmonary valve development
Species: Homo sapiens
Database: miEAA, miRPathDB GO Biological process mature

microRNAs (11):
- hsa-miR-181a-5p
- hsa-miR-145-5p
- hsa-miR-135b-5p
- hsa-miR-34a-5p
- hsa-miR-452-5p
- hsa-miR-200c-3p
- hsa-miR-199a-5p
- hsa-miR-9-3p
- hsa-miR-4693-5p
- hsa-miR-146a-5p
- hsa-miR-135a-5p
